Organism: Homo sapiens
Source: Harmonizome dataset DISEASES Experimental Gene-Disease Association Evidence Scores
Set type: disease
Association: gene-disease associations by integrating evidence from experimental studies
Measurement: genetic association by data aggregation from genome-wide association and other genetic association studies

Genes (86):
ITPA, CFAP251, NPRL3, HBG2, OR51B5, ARHGEF3, OR52A1, MMP26, UGT1A3, UGT1A8, OR51I1, TAOK1, JMJD1C, HBM, TMCC2, OR51V1, UBQLNL, CCND3, TF, HFE, MYB, BET1L, OR51F1, OR52E2, DNM3,
OR52B4, OR51D1, TRIM5, OR52H1, OR52I2, PTPN11, OR52A4P, HBS1L, EHD3, OR51L1, OR52J3, SIRPA, TMPRSS6, BCL11A, DOK6, HBG1, HBD, RTCB, TFR2, CSNK2A1, HBE1, DNAAF9, MCPH1, OR51E2, PROCR,
OR56A4, BRAP, GSDMA, RRM1, STIM1, TPM1, HBB, PCIF1, NAP1L4, CSMD1, RNF145, DNAJC6, MACROD2, INSC, HBZ, NFE2, ROR1, SYT9, B3GAT2, MCC, MYH7B, MTARC1, ALPK1, PHEX, PRDM5,
ATP6V0A4, LINGO1, MAD2L1, FIG4, FRMD6, KLHL29, ELMO1, YTHDC2, SORCS2, SEMA5A, IL17RD

Set: hematopoietic system disease
An immune system disease that has_material_basis_in hematopoietic cells. (Human Disease Ontology, DOID_74)
